Organism: Homo sapiens
Source: Harmonizome dataset Phosphosite Textmining Biological Term Annotations
Set type: biological term
Association: protein-biological term associations by occurrence of biological term in abstracts of publications describing phosphosite on protein
Measurement: association by text-mining

Genes (231):
DGKA, TEC, PAK1, HCRTR1, CTTN, STAT2, CCKBR, CBLC, WASL, STAT5B, JAK2, HCK, IFNAR2, KIRREL1, PAG1, IL2RB, PXN, APP, GSK3B, PRKCE, ROS1, SCN2A, DCBLD2, FCRL3, TNS3,
FYN, CASS4, STAT5A, SLAMF1, GRB10, ERBB2, GHR, NPHS1, RAF1, MAPK1, EPHB1, EPHB2, SYN1, GRB2, VAV3, MPIG6B, PTK6, INPP5D, KIDINS220, TIE1, PDGFRA, WAS, PDCD6IP, ATM, IGF1R,
PLXNB1, SIRPA, ALK, PTPN1, PECAM1, SH3BP2, SH2B3, KLRC1, ABL2, CDH1, AFAP1, EGFR, MS4A2, FGFR3, PILRA, VAV1, LYN, DOK2, FRS2, PRKCB, DDR1, LCK, MAPK8, LAIR1, CD300LF,
PTPRJ, YWHAZ, STAT3, RAPH1, IL6ST, CACNA1C, PRLR, HAVCR2, LIME1, IRS1, GAB1, JAK3, ICAM1, CDCP1, ELMO1, GRIN2B, TRPV4, OCLN, IFNAR1, CASKIN1, LILRB2, MAG, DAB1, MAPK14, GJA1,
CSF1R, TGFB1I1, PTK2, DOK1, PTPRC, PLCG2, PDGFRB, PTK2B, SPRED2, MAP2, NTRK1, CD84, BAD, RUFY1, CD5, SIGLEC10, CDH5, NFKBIA, CTLA4, PTPRA, STAT6, AKT1, EFNB2, CDH2, PLCG1,
PLD2, PRKCD, ARAP3, STAT1, SH2D2A, BCR, CEACAM1, FES, SH2B1, SLC25A5, EPHB3, MAP2K1, PTPRE, LAT, CRK, SHC3, SIT1, NTRK2, CSF3R, NOX4, PDPK1, INPPL1, ARAP1, PRKCA, TGFBR2,
RASA1, PTPN11, FYB1, ERBB3, MUC1, DPYSL2, HCLS1, JUN, BCAR1, BRAF, CREB1, CD28, EPHA4, SRC, AR, SLC4A1, CLEC1B, SSTR2, LEPR, ZAP70, GAB2, FGFR1, SYK, ABL1, TOM1L1,
VCP, PDIA3, DAPP1, RIN1, SHC1, CBL, ABI1, MET, UNC5C, SGK1, KIT, PIK3R1, DCC, GUCY1B1, PTPN6, ITGB3, INSR, CEACAM3, CRKL, RPS6KB1, CD3E, KCNA3, TEK, CSF2RB, MPL,
RET, MAPK3, CSK, CAV2, PHB1, SOCS3, BTK, BLVRA, TP53, MYD88, KDR, HNF4A, CHEK2, RACK1, CLIC5, MAP4K1, CD247, FCGR2B, PIK3R3, TNK2, PAK2, ITGB4, PTPN18, PTEN, LCP2,
SH2D3A, AFAP1L2, DCD, EPOR, ERBB4, EZR

Gene list: sh2
